Organism: Homo sapiens
Source: Harmonizome dataset GeneRIF Biological Term Annotations
Set type: biological term
Association: gene-biological term associations from literature-supported statements describing functions of genes
Measurement: association by literature curation

Genes (51):
ABCC4, ABCG2, ACE, AGER, AR, BDKRB2, CLTC, COL1A1, COL1A2, CTLA4, CTSK, CTSS, CYYR1, DLD, DUSP22, F2, F7, FADS1, FADS2, FEN1, FGF10, FGG, FOXE1, GGCX, GPX1,
HLA-A, IL1A, IL6R, IRS1, IRS2, LY96, MLH1, MTHFR, NR5A1, PLA2G4A, POMT1, POMT2, PPARG, PPARGC1A, PTGS2, PVR, SET, SLC15A1, SOD2, SSTR2, TCN2, TECTA, THRB, TLR4, TP53,
TPP1

Gene set: ala
